Fetal Growth Retardation (part 1 of 2)
Homo sapiens, Harmonizome dataset CTD Gene-Disease Associations

slow or limited development during the fetal period (sensu Mus: from E14 through birth) (Mammalian Phenotype Ontology, MP_0004201)

Link: http://ctdbase.org/detail.go?type=disease&acc=MESH:D005317
Set type: disease
Association: gene-disease associations by manual literature curation
Measurement: association by literature curation

Genes (6297):
IGF2 COMT SOD1 NOS3 REN GLUD1 AGT ORC1 IGF1R CAT TNF VEGFA EGR1 CDKN1A GSR RELA CASP3 TP53 COL1A1 BAX SOD2 CCL2 IGF1 DDIT3 CCND1
TGFB1 MAPK1 FOS IL1B NOS2 GSTM1 DUSP1 IL6 ALB BCL2 AKT1 HMOX1 CYP2E1 NFKB1 GSTT1 BDNF IFNG JUN MAPK3 PPARG PTGS2 FN1 APP CXCL8 NR3C1
ACHE HSPA5 TFRC EGFR MYC BCL2L1 MMP9 FASN CYP1A1 GSTP1 HSPA8 NQO1 CASP9 NFKBIA PON1 GFAP CEBPA CEBPB SERPINE1 PPARGC1A MMP2 FAS HSPA1A LPL MAPK8
GPX1 CCNB1 CCN2 DNMT1 CDC42 ABCC3 PPARA CLU VIM GPX3 PIK3R1 HSPD1 IGFBP2 CYP1A2 IL2 CYP3A4 POR CYP1B1 PRDX6 FABP4 UCP2 SLC22A7 JUNB CD36 CYP11A1
SCD G6PD GJA1 PCNA SREBF1 ATF3 FST MAOA ALDH1A1 STAR MDM2 PARP1 ICAM1 LDLR CDK4 PRKCA TNFSF10 CTSB POMC ATF4 ID2 NFE2L2 MAP2K1 FBXO32 MKI67
RB1 ITPR1 GSK3B AHR CTNNB1 CXCL1 CYCS CTSD GADD45B DNMT3B HSP90AA1 APOE NR2F2 GCLM MBP RRM2 PDIA3 STAT3 SAT1 GSTA4 CYP3A5 COL3A1 IL1A GADD45A INSIG1
NR4A1 UGT1A1 XBP1 HSPB1 E2F1 KLF9 CALR GLUL CCNE1 GPT S100A8 BID SCARB1 GPX2 GPAM ALDOA PDGFRA CXCL2 NFE2L1 GCLC COL1A2 CDK2 CFLAR CDKN1C INHBA
KRT8 ABCB1 CDKN1B MT1A ODC1 TGFB2 DNMT3A RAF1 CREB1 ABCG2 TJP1 NCF1 GAP43 ACO2 TNFRSF1A SRC TRIB3 FSHB GSTM3 BNIP3 ACTB LEP PER1 ATM MAPK9
CCNA2 CKB IL10 GAPDH KLF4 PLAT GDF15 ACE ATF2 TKT CYBB OCLN ARG2 ACACA XDH MSMO1 FASLG ASS1 CP HRAS ACADM MCL1 HSPE1 ANGPTL4 FYN
TUBA1A ANXA1 TSC22D1 MPO SLC2A3 GPNMB IL1RN ST13 HSPA1B BRCA1 MT2A ABCC1 VCAM1 KDR CDK1 NCAM1 HOMER1 CALM1 TH CDH1 EEF1A1 SGK1 ARHGDIA CASP8 MT3
LHB PDGFA SPARC HSPA4 ENO1 CCND2 CYP19A1 CES2 ADIPOR2 ATP5F1B IL4 CYP17A1 IGFBP1 HGF BTG2 HSPA9 CDKN2A PHB1 HIF1A CCL3 SHMT1 AR VCL ANXA3 CAV1
GSTA2 SYP HSF1 TF BIRC5 H2AX ESR1 PKM PRKCB STMN1 MTHFD2 TXNRD1 ITGB1 FADS2 TIMP2 EPHX1 NDUFA5 SLC4A4 ANXA2 BHLHE40 GSN SQSTM1 APEX1 NPPA FOXO1
GINS2 EIF5 ANXA5 ALDH2 MYL1 CFL1 PSEN1 SLC10A1 ASNS HPRT1 HPGD UGCG F2 ABCC4 ADIPOQ GUCY1B1 ROCK1 ACOX1 PPP1R15A AKT2 EIF4E TAGLN SEPHS2 ACAA2 PLCG1
ME1 MTOR GSTA1 CTH EIF4EBP1 CYP2B6 ALPL BMP4 FDFT1 FOXO3 DHFR SLC2A2 SNCA ADORA1 SLC3A2 MMP13 NR1I2 PER2 MCM3 CXCR4 F3 BIN1 RFC3 G6PC1 CRP
MARCKS PTGS1 TIMP1 UCHL1 MAP2K6 PTP4A1 MT-CO1 SLC2A1 S100A11 NR3C2 MAPT SP1 MMP1 PER3 MCM5 PDGFRB PGAM1 NR1I3 MYH7 CPT1A SRD5A1 APOA1 BAD CD44 SERINC3
CDKN3 CASP6 UNG PRKCE ETS2 RAD51 CDC25B MMP3 TNFRSF11B MAPK14 HSD11B2 APAF1 EPO RORA PDLIM1 THBS1 CYP7A1 CCNA1 ACTA1 HDAC1 ADM ARNT ID3 FOXQ1 ADORA2A
E2F8 ORM1 PLIN2 DUSP6 KPNA2 XIAP CCNG1 ARHGEF2 MAP2K2 MGP ABCC2 ID1 NOX4 CITED2 DNAJB9 CALD1 E2F2 MCM2 CCN1 CHAC1 NOS1 TXNIP TUBA4A SDC4 EIF2AK3
ANXA4 WEE1 GRB10 IGFBP3 INSR CBR1 S100A10 TNS1 EDNRB CHEK2 PECAM1 HSD3B1 BGLAP HK2 HMGCS2 GNAS SLC22A8 FKBP5 PTHLH ATF6 MCAM APCS BMP2 SPP1 NUPR1
PTCH1 CIDEA GNAI2 UBE2N DKK1 BHMT EZR IL33R PDK4 PRDX2 SOCS2 IL1R2 GATA3 SLC39A8 PRL IGFBP5 ERBB2 BMAL1 S100A9 NFIX AGTR1 HMGCS1 MGMT PFN2 HMGCR
JUND BUB1 VDAC1 DRD2 RPS6 PSAT1 HNRNPA1 JAK1 SLC7A5 DLK2 TLR4 FABP3 UNC5B HSD11B1 ASL CRK PLOD2 BCAT1 DDIT4 ATP2A2 DNAJA1 RGS2 TNFSF11 OGG1 LDHA
DSC2 TPI1 SLC11A2 DDC YWHAE DGAT1 KCNAB1 MKNK2 TNC IDH2 ECI1 AIFM1 MET CYP27A1 ATP1A1 OTC IL6R TMTC2 DUT CIRBP SDC2 KRT18 CYP2C9 NEFH TSHB
NTRK2 PLAU HELLS GLDC CCL5 PPP3CA MGST3 SLC27A2 RPSA SELENOP G0S2 HBB BCL2L11 GH1 TXN ACSL1 PRKACB IRS1 LSS NR1H3 TUBA8 COL18A1 DBI PON2 FGA
CCNB2 CCND3 SPDL1 ADORA3 RAMP1 PDLIM7 RGS4 LMNA ERRFI1 SIRT1 SLC40A1 DIO2 GGT1 GSS CAMK2G IHH SLC27A1 CXCL10 ABCA1 BIRC3 UBC LITAF MAP1LC3B GOT1 GPX4
PTGDS MYL9 EFNA1 EIF2A OLFML3 IFITM1 PGK1 CCN4 COLEC12 NRN1 ACOT4 ACTA2 KIF2C GAL IDI1 DNAJB1 BAK1 FMO1 RPS19 HSP90B1 GCH1 F2R SOCS3 ALAS1 SLC16A1
CASP4 FAM107A MAP1B YWHAG TNFRSF21 TRAF2 RAN FADS1 CENPF RAD50 CASP7 NR4A2 STC2 CTSL CRYAB NGF CPD GNB2 PCK1 EDN1 MME C1S PDIA6 TTR AHCY
LUM PAICS NAT2 ERBB3 CBS HNRNPR SQLE PLAUR IGF2R WARS1 COL5A2 ACTG2 ADORA2B CDC25A PLPP3 KLF6 PEBP1 SLC6A9 IFITM2 LEPR TOP2A SULT1A1 MTF2 CREBBP PLTP
CPE TSC2 ACOT7 PPARD GEM ACADVL TMSB10 PSMC5 BACE1 PHGDH GSTO1 RBP1 GRN STAT1 CD14 CASP2 ERN1 S100B GGH MRPL13 GSTZ1 MVP SLC25A4 FGF2 GRINA
KCNK1 BCHE HSD17B4 PLA2G4A ENO2 SLC25A23 NUCLEOLIN AHNAK RPS6KB1 VGF PPAT FRZB VAT1 KRT19 PIM1 COL6A1 PAX6 GSTK1 TIMP3 MGLL TNFRSF10B CXCL12 PSMB5 GPD2 ECHS1
CENPE COL6A3 CDC34 SNU13 SERPINB2 VLDLR KIF20A RARA PTK2 EPHX2 BBC3 CASP1 CSF1R TSPO CYBA TMT1A GHR GCK SIVA1 CHUK EPAS1 TYMS FABP1 NPPB WNT5A
ENPP2 LPIN1 MYH6 PDE4B GCNT2 CACNA2D1 ACADS PTMS UQCRC1 SLC7A11 HES1 AKR7A3 APOA4 CHPT1 POU5F1 CKM TGIF1 PHF20 ADRB2 TNFRSF1B NAT1 NID1 RND3 CSAD SHMT2
HIGD1A NT5E MCM7 CYP2C8 SUCLG1 IFRD1 B2M NRIP1 SLC29A1 ATP5F1A SPTBN1 CYP4A11 LHCGR LCAT GATA6 FOXN3 REV1 CAPZB DNAJC9 LAMB1 NT5DC2 ANKRD12 UBE2C DHCR7 UGT2B17
NELFA FDPS MCM6 BOK ENDOG RAD23B GSTM2 GATA4 AURKA SLC22A1 EIF2B4 ZFP36 HSP90AB1 GSTA3 PSMD12 CEP55 CNN3 PAK1 FAH ZBTB20 TCF4 ACTG1 SOX4 HDC G3BP1
EIF4EBP2 HAO1 PSMD1 TUBB3 PRLR FGFR1 CNR1 AREG TK1 TMSB4X TDO2 MB SELENOW SIK1 STIP1 DES ABCC6 LIPC KCNK5 EPHB2 LY6D FOSB MAP2 TFAM PFKFB3
RACK1 IL12A ANK1 IL12B PPL PA2G4 XRCC1 NFKBIB MMP7 SPHK1 ADAMTS1 SOX9 IL18 PTEN LCN2 AVP UGDH HSD17B2 MT1X CD9 IDH3A USP2 CHEK1 ENTPD1 F11
MYO1E CAP2 TJP3 HGD OSBPL1A EGR2 HOXB9 TMEM63A TPM3 GADD45G SFRP1 NR2F1 PSMC4 GRB2 ACSL5 UGT1A6 MIF FOSL2 SERPINB1 CRABP1 LYZ ENDOD1 UCK2 EEF1G TGFBI
PTK2B MLF2 PRR16 NR1D1 IRS2 LDHB ITGB5 TFDP1 PGF GNAO1 COL2A1 HBEGF FOXA2 NUCB2 NCOA2 HADH CADPS2 KNTC1 MYO6 SRPX ARAF PDGFB FOSL1 MALAT1 EFNB2
PKN2 UBE2T PPARGC1B MCM4 GUSB PDK1 BAG3 PRKAA1 CX3CL1 GRIN1 TNFAIP3 DHX9 AGPAT3 ACADL SERPINF1 SFTPB TUBB2A DLK1 ADD3 SLC5A5 PENK MAOB HSD17B7 SLC8A1 CA3
INHBB HTRA1 MED10 ARHGAP10 RPL26 ATP1B1 RASL11B CD151 SPINK1 RPS10 CAPSL MFGE8 CGA TACC3 BUB1B FABP5 JPT1 PDGFC PSMD4 CX3CR1 RRAS SERPINE2 GHITM TNNC2 CYP7B1
RAC1 TXN2 HMOX2 ERP29 AMPD3 PML MUC1 PNPLA2 CYP26A1 SERPINA1 NRCAM EFHD1 SULF1 UBE2B PTPRO PPP1CB EFNB1 TGFA APOB CDCA8 RPL6 ACLY THRSP TGFB3 RTN4
ACOT2 GUCY1A1 NTN4 LHFPL2 NBL1 MRPS6 RPL3 OPRK1 DIABLO NEFL ENC1 NME4 PF4 PHLDA3 MCM10 PRDX1 S100A4 MAT2A RXRA BIK CENPA VASP CEACAM1 CLIC1 ITIH4
PPBP IER3 EPHA7 DDX39B ARPP21 SRSF7 TM6SF1 HMGB2 GAD1 SLC1A2 ELOVL6 PYGL UPP1 DECR1 SRXN1 SDS AK3 EIF3A PSMC6 DTL NEUROG1 EGF MGST1 PCF11 MPP7
PPIB RPA2 AGRN NET1 E2F3 SLC1A5 CALCA AKAP12 TBX3 NPY PCSK6 CALU SYNE1 DBF4 CSNK1D MASP1 NRP1 ITGA5 PDSS1 BMP2K RNF145 MOCS1 PRKAG2 APOBEC1 SEMA4D
PSMC3 TM4SF1 IFITM3 PABPC1 APLP2 GM2A ASPM GLS THRA NDRG1 CDH2 EEF2 FOXM1 KITLG GPC1 ONECUT1 RHBDF1 UQCR11 PIK3R3 EFNA3 CCRL2 PCOLCE2 SLC22A12 KCND3 FBN1
CTSK GRIN2B CYB5A APLN MAP3K6 TAGLN2 PBK CCNF MMP14 FA2H MARS1 DLST NUDT18 AQP1 FLT1 VWF CST3 SLC1A3 WFDC2 ESD SPON1 RAC2 RYR1 CHORDC1 PDPK1
EPCAM TUBB EREG DGAT2 OAT DCXR EEPD1 CEL PFKL CDH13 SLCO2A1 RGS17 PIP4K2A ABHD1 TRAF6 MLLT3 EIF4A2 RELB PDIA4 SLC22A6 TPM1 PLS3 GFRA1 PIGA GOT2
BCL6 SMAD7 MAST4 EFNA2 PPP1R16B RASA3 PAFAH1B3 DLG4 PLXNB2 MT-CYB IL1R1 NGFR ARC TPD52L1 ROCK2 BCL2L2 MYLIP PEX11A ZFP36L2 PNRC1 RAB31 THRB KLF5 RXRG FUS
AK1 GALNT3 SLC37A4 PHEX RPS6KA1 PSMC2 IER5 PRMT1 RBM12 SRSF2 ESPL1 ZMYND8 CLOCK FOXC1 PGR PRNP CAPN2 EMC9 KCNJ10 EDNRA SLC18A2 HAMP CYP8B1 ABCC5 FKBP11
PTGIS IGFBP7 PLSCR1 SELP CDCA7L LGR5 GNAT1 IL11 DUSP5 LGALS3 CD59 ACKR3 PLK4 AKR1A1 GDNF ESR2 LRRN1 YIF1A LCMT2 PDXK RBM25 CDC27 PRDM2 SYNGR1 SHCBP1
TOB1 DLD MPST RBBP4 MYOG MYO5B THBD ACO1 TGFBR2 SESN2 TGFBR1 UGT1A7 FAT1 BARD1 GNB1 FBLN1 IRAK1 TMEM97 CPS1 PRKCD MGAT2 CENPM PRPS1 AMD1 PCLAF
TRIM63 RUNX2 RAI14 KLF10 EPHA2 SMAD1 HADHB CSRP1 MYH10 CAMK2A ECH1 NCF2 CSF1 NCOA5 MAP4K5 KCNT1 NUCKS1 SLC25A30 PAM PARD3 PSMA2 DHRS4 ANK2 STEAP1 RPS6KA3
RPL32 SARS1 PDYN MCF2L ATP6AP2 TINF2 PTPRF STXBP1 BMI1 HNF1A HTR3A SMAD3 CDC20 DCN MAP3K5 LPAR1 CYP26B1 SMOX FMO5 RHOA PLD1 CXCL9 RET PTGES RUNX1T1
TRIM24 STARD4 ACAN ZAP70 SEMA5A PAX8 MBNL1 HINT1 COX7B C6 BMP8A ADRB1 KCTD1 RAB2A USP25 ACOT1 TEX261 EBP ADAM17 TNFSF9 INSIG2 CDKN2B SCN1B COX6C DBT
FXYD3 CLTC MAG GAMT STAT6 COL5A1 SLC6A8 TEK DHCR24 SYNCRIP HIPK2 NOL3 CD47 PPP2CA MRM3 CCNG2 CCL4 SOS1 APOC2 FZD5 MYL2 GMFB CHGA HMGCL H1-10
PRKCI BIRC2 KEAP1 COL11A1 TNNI3 CXCL14 S1PR1 RUNX1 SLC1A4 CRH UBE2D2 TFDP2 GALE SLC38A4 MID1IP1 MARCKSL1 ARHGAP30 TOPBP1 TNFRSF11A ALDH3A2 NR5A2 AK4 MYBL2 HNRNPA2B1 LTB
NOTCH4 DNAJC15 ERO1B SPG7 CEPT1 MRPL9 CELA2A GSTA5 S100A6 ITGAM ATP7A ACACB LYN CEBPG SREBF2 RNASE4 RASD1 LIFR HNF4A SH3KBP1 EEF1A2 C1QBP SERPINI1 COX6A2 LSR
PKP2 CDH3 RPL17 SAA2 BTG1 BECN1 CREM ABAT ENO3 LIG1 POLE2 CYP2D6 ADCY5 CYFIP2 P2RX4 ATP5F1E LAMP1 TCF3 RHOJ TRIB2 GYS1 PLP2 KLKB1 RO60 LMO7
RHOQ NPR1 ARHGEF7 SRSF3 SRR GUK1 ORC6 CYC1 RCAN2 NR1D2 GPD1 DBP AGTR2 SPC25 CDC6 SLC2A4 COX10 CYP3A7 LEF1 ATP2B1 TTK GRAMD4 RGCC ADCY7 ABHD2
LRRFIP1 ERCC6L PPP3R1 PPP1CA EIF4B CSF2 CISH BLVRB ACAT1 ALCAM EXO1 VCAN GDPD1 EPHB3 VAMP5 VDR CCDC88A RANBP2 PES1 AK5 NAMPT PLA2G6 HDAC3 PRF1 MAPK11
RIOK3 DDR1 TCF7L2 PRKCH SDHA YWHAZ NDRG2 DNAJC3 SELE ZEB1 CANX EIF2S1 GSDME GNE SERPINA6 MAPK13 MAP2K5 FSCN1 EIF4G2 DICER1 COL8A1 TGFBR3 DDX17 TSPAN13 CBLL1
RCOR2 S100A14 SPTBN2 BAG6 SLC25A24 NOD1 ADAMTS2 NETO2 RPS18 BCL11B PANK3 NOTCH1 IKBKB SLC31A1 NES PROM1 BTBD9 PHLDA1 CES1 ITGA3 H6PD COL6A2 DSP STEAP4 RPS3A
SPRR1A MEF2A ZEB2 PTH1R STAT4 NREP RAD51AP1 CSTB AKR1B1 TFF1 TNFRSF12A RHOB PTTG1 MAP1A PHACTR2 MAMDC2 ARPC4 MOXD1 CELSR1 LRR1 ITGB2 HMGB1 NRG1 ALDH6A1 PRC1
KIF23 MAF PRKAR2B GLIPR1 GSK3A MAP4K4 GPT2 CRIP2 TPM2 CORO1A POU2F1 INS CCNE2 KRAS CFD MAD2L1 HEXB F5 FKBP4 GBP2 AQP3 CASP12 CALM2 IFI30 NFKBIE
BASP1 CDCA7 CSNK2A2 PBX1 ETFB TIMELESS CDA MT-CO2 SLC25A1 ACSL6 NEDD4 ABLIM3 WLS ACIN1 PDE7B TNK2 TINAGL1 SEPTIN9 RALGPS2 PI4K2B CARMIL1 FOXC2 F10 CD74 UROS
PFDN2 CYB561D1 STAT5B SGMS1 HRK IVD RPLP0 SORBS1 CTSS HNMT NEDD9 DDB2 MMP8 FLNB HMMR ETV5 SLC39A10 NCOR1 BCAR3 CDK5 BCL10 PROC CCNL1 ATP5MC1 SULT2A1
CXCL3 CPEB3 PLLP ADSS1 CDR2 CEP57 MCC PNKD SEC23A MADD DNAJC5 HEBP1 SLC48A1 SLC13A3 H19 INCENP PCDH7 NIBAN1 CS CTSC CTNNA1 COL12A1 HYOU1 RAMP2 MRC1
BSG RETSAT LOX VDAC2 PLN SLC19A1 PRKCZ ART3 UBE2J1 ADCY2 KLK6 CYP2C18 MANEA ATOX1 RBM33 NPDC1 PFDN5 CA4 NAA15 PPP2R5C MPRIP EMP1 HERPUD1 PLCB1 PCK2
ISYNA1 ENTPD5 CD8A SFTPC PPP1R10 SORL1 F8 BLM PLA2G2A IGSF1 KDM2B MR1 TLCD1 GPRC5C RPL37 ITIH5 COQ3 EIF4G3 DEDD CUL4A COL4A6 ACP1 NOCT SPON2 ENPP1
IRF9 LY6E CDK6 ZBTB7A GRIN3B POFUT2 HOXB4 RAB11FIP2 SEMA4F IGFBP4 TMPO CD68 HAL ALDOC PSMB2 FECH USP18 TXNL1 AS3MT PTPN6 RRM2B SAA3P VCP CROT CSRP3
CAMK4 SPRY2 TAC1 MTCH2 SH3BGRL RPIA TNRC6A EPN2 WNT5B TENM3 PBX2 MYO1D TUSC3 FLI1 ATP1B2 CNN2 DEGS1 PCCB GAS6 PLG YWHAB H3-3B PAFAH1B1 JUP RYR2
ANGPT2 ZBTB16 FMO2 HSPH1 GABRA1 CD40 KIFC1 GLO1 OGT CKS2 AK2 ANKRD1 GAD2 GSTT2 PDE4DIP BACH1 CCN5 COL4A1 KIT MDK GTF2H5 MAPK4 MALT1 DDX39A AGPAT2
AHSA1 TCF7 CORO2A STK38 JDP2 TNFSF13 BAZ1B TIMM23 DTX4 LAMA1 SEPHS1 CHRNA4 BLTP3B CCDC25 GLRA3 NFIL3 CLDN1 LAMB3 BTG3 APOC1 LGALS3BP TST P4HA1 DAPK1 IL6ST
SLC30A1 GJB1 SERPINH1 ADCY9 USP9X PKIA MYBBP1A CALML4 SDHC SMTN NPTX2 RNF4 COL15A1 BACH2 NDUFS5 GCAT PRSS8 NPR3 MYO1B SNAP25 SLC16A6 COQ8A GNRH1 SCNN1A NPM1
MSH2 PSMB3 FKBP1A PROCR LMCD1 SPAG5 SLC16A3 SRM FBXL3 ABHD15 ARHGAP19 TMOD4 PACRG USP15 EXOSC8 PIK3C2A NPAS2 LRIG1 POLR1B E2F5 ARHGAP5 ELOVL1 HEY2 KNG1 CYP51A1
TGM3 SFRP2 CALB1 SHH WIPI1 HSD17B1 LPCAT1 BAIAP2L1 SEC31A PLPP2 CDC45 NME7 MCCC2 FGD4 TGOLN2 SLC9A3 PIK3CA KRT5 DFFA HTR7 CES3 SERPING1 ADRA1B CHCHD2 VAPA
PROM2 TERF1 CPSF1 TUB PMF1 NPRL3 CCDC117 HYI SCN7A PVR RSAD2 ANGPT1 SAA1 TAP2 CPN1 CLMN PSMD8 GALK1 CDC14B ARL4C VEGFB MAP2K7 SLC20A2 NCALD KLF13
KLF11 UGT2A1 SELENOM FGG CKS1B ALDH1B1 ASAH1 CSNK2A1 POSTN EPHA1 PPP1R14A BTF3 TSHZ1 PMVK PRICKLE1 NAB1 MLLT11 GMPS CDC42BPA FRMD4A TPP2 MAP2K4 SLC39A14 SLC6A6 MECP2
IL7R NFIA SLC36A1 CD247 IGSF3 MRPL15 ATAD1 DHPS ACTR1A FER AP3S1 RSPO3 MED27 EARS2 CYP11B2 UGT1A9 ITGA2 KRT17 NAP1L1 PLEKHJ1 FMO3 CYP24A1 YBX3 ANTXR1 MYCBP2
SNCG PNN CTPS1 SIRT2 KRT23 SMOC2 CRYM ST3GAL6 DLGAP5 BCL3 ACTC1 ALAS2 GRIA3 NEDD4L BMP6 GMNN TFPI OPRM1 NECTIN3 DLL1 PFN1 KIF1A ITGB3BP TAF1D NUDT4
PDLIM2 PAK2 RBMS1 CYP39A1 RAB3D TFAP4 MT-ND2 PPP1R14C ISLR MANSC1 SETMAR PRPF18 USF1 SF3B3 MRPL2 PRSS16 AMY2A AIMP2 PELI2 HPS1 GABRB3 APOD ECE1 ARRDC3 OSGIN1
CRAT SLPI ERCC1 IL2RA TSC22D3 XPA EIF5A ITGA1 HPGDS HOPX EEF1D PTPN3 TANK FOXP3 PPP1R3B DNAJA4 TPMT MBD1 BST2 KCNMA1 IKBKG ATF5 TUBB6 RCAN1 SPTAN1
NFIB SYT7 CRYZL1 MOG RNF125 CLEC4F POLR3B MYF5 LPAR6 REEP1 SLC66A1 HACD4 UGGT2 PPP2R3A AP1M2 LIPH RAB38 TMEM106C UGT1A8 PPP3CB PLA2G12A SLC4A2 ANTXR2 CHRNA2 ACBD3
JMJD6 CRYL1 TYRP1 PZP LMAN1 ALDH4A1 CCR6 SPC24 SFTPA1 AMBRA1 ZNF462 DDX49 HHATL TRIB1 CNFN MDH1 CYB5R3 DNAJC30 JADE1 LGALS1 DPYD ITGB4 CDCA3 PPP1R3C FGF21
SLC25A37 CD52 DACT1 UBE2D3 NOP56 GNG11 RDH11 LIMA1 DDT FGL1 TRIM16 CD274 ENPP3 CLGN SMARCA2 MSX2 DTYMK PPM1B TSPAN8 ELOVL3 MOS TMX4 EIF3I EPHB6 FAM110C
DNAJA3 ATPAF1 MARCHF2 NHSL1 SH3BP4 SUMO3 EGR3 VNN1 CDO1 ACSL4 AKR1C2 NID2 MAP4 ADARB1 PRKD3 DAPK3 NOG GULP1 DDX5 SLC19A2 CRELD2 SLC22A9 ATP2A1 DPYSL3 OXCT1
TJP2 BAAT PNPLA3 PELI1 WNT4 FEN1 AQP4 C1QB SDC1 MEF2C PTX3 SLC2A5 EPB41L3 XRCC6 INMT NSD2 BLOC1S6 FANCA HCK SSR4 HNRNPM BRD4 ATP5PD RORC PNMT
SULT1C2 MYCL FOXG1 EYA2 CENPQ CLCN7 CHDH SENP6 OLFM1 PSMC1 AP1B1 SERTAD4 MTMR7 CNMD TIMM10 IQGAP2 ALDH9A1 RAB3C GBP1 SFSWAP NAA20 POLDIP3 PCIF1 LPIN3 ZWINT
CLDN4 FAAH CTTN ARF1 ITGA7 HFE LIN7A HSD17B11 PLAAT3 CACYBP FBLN2 CDKN2D FNBP1 RANBP1 PLCB4 C3 LBP NRF1 PMAIP1 RIN3 LIN7B RASGRP2 CBX6 MRPS12 PDCD10
CIB2 RNF146 MSRB3 RPL36 RIPOR2 AIF1L SPSB4 HLCS BICD2 TMEM47 TYMP DHRS3 SFPQ PSMB6 TUBA1B IFI44 PMEPA1 RHOU SP3 CA12 ETFA FIGNL1 CD4 MTHFD1 MSX1
GZMA ATP2B2 SOAT1 RPS2 BAZ1A MYCN SNAI1 ACAT2 ACP5 NR1H4 CCL19 NASP TSC1 ADH5 SOX11 RAB14 SLC46A1 PSMC3IP ST3GAL1 PPP2CB GLRX KIF11 SLC12A2 MSH6 CYP2A6
DENND2B PGLS PLCD3 SDCCAG8 DEXI NDE1 PLCL1 PDZRN3 CLEC4D RHEBL1 ASAP1 GNG4 HSF2 FUT4 CELSR3 GRIK3 RNF138 GRPEL2 GCSH CYP2U1 STRIP2 ABTB3 TNFSF13B CMTM7 UGT2B28
SRP9 MUSTN1 FMO4 EPYC BCAP31 ATP6V1B1 ASPHD1 BRIX1 LINGO2 RRM1 NFKB2 NEFM IFIT1 MYB CCL7 LY96 ACAA1 DLG1 EIF3B MAP3K7 SOX18 ERBB4 SLC25A5 RPL23 STK39
HTRA2 NFIC AKR1C1 FPR1 EFNB3 NACC2 DCX PLCD4 INSM1 IGSF9 NPY1R RPS26 OAZ2 GRK5 SH3YL1 ANK3 SPHK2 CLCN3 ASB13 TMEM100 LASP1 UNC13B IRAK2 ELAVL1 LYSMD2
SSBP2 TOX ZMPSTE24 DOK4 SND1 HAO2 FBP1 CFB DIO1 NME1 NTS AGXT OPTN PDHA1 CXADR CAV2 IL10RA SLIT2 KAT2B ENPEP COL4A2 TIMM44 SYT3 UHRF1 CD83
BNIP3L EXOC7 PDCD2L SLC1A1 WNT10A CPLX2 FANCL UBA2 IL13 SKI NIF3L1 DCAF8 REST METRN POU3F1 GIT2 NKTR MAGED1 COXFA4 SNAP29 NAGPA AP2M1 NPHP4 NAA38 SEMA3A
C1QTNF4 PHLDB2 ST3GAL2 PC YWHAQ CHI3L1 EMP3 FZD2 RRAS2 MDH2 LSP1 RBPMS SELENBP1 FGF1 TAT KYAT1 RGS3 SLC23A2 PSMA5 GPAT3 DPYSL2 ASPA H2AC6 PGRMC1 STAT2
PDE4D GBX2 TMC5 GDI2 DYNLL2 RPL4 EPRS1 SCAF11 KPNA1 MMP19 SLC35B1 PJA2 ERMP1 PPP2R5A ISOC1 ARF3 ZIC1 PCBP1 ST6GALNAC2 GJB2 GSTM5 CDC25C COX5A LOXL1 WSB1
LAMC1 SLCO1B3 PTPRD GLA ATP7B ABCG1 SLC20A1 ALOX5 HSPA2 PAQR4 HMGXB4 KIRREL3 CPNE7 GNPDA2 METTL8 NEURL2 CFP GAS2L3 WWP1 MYADM DAPK2 CLIC5 HSPB3 EIF4E2 SGCB
MYL6 CPLX1 SLC43A1 GFI1 TAOK3 PEX19 GFOD1 SEC23B SUV39H1 TAOK1 DEPTOR RERG PLEKHA1 MYH14 CDS2 KAT6B SPATA20 RPL27 RAD17 APH1B PPP1R1B PDK2 EPOR DST VHL
HDAC2 PVALB ANG EIF4A1 C9 KL CDCA5 ACOX2 ANXA6 MAFK ATP8B1 OXTR UMPS SOX2 IVNS1ABP TUBB2B CYB5B MYLK INHBE PTH GDI1 SEC14L2 PABPN1 SEPTIN4 HLA-DQB1
XRCC2 ADIPOR1 PTGES2 AUTS2 BLVRA LIMK2 DIDO1 GALNT7 SNTG2 CD2BP2 PATJ AGTPBP1 COBL PLEKHO1 PPP2R5E PLEKHA5 SYT12 NEBL CD24 PPIF PKLR DNAJB6 HSD17B10 KIF15 P4HB
TNFAIP8 ASPH IDH1 CSRP2 NUSAP1 SORT1 JAK2 TSPAN14 CRYBA1 TMCC2 GRIP1 NUP62CL GPR27 ARHGAP31 SEMA6C CTNNBL1 USP45 HTR2C CTSH MELK ATP1A2 POLD1 PBLD PPAN CTRB1
PRTN3 ERCC3 FXN SLC32A1 TOB2 SAMHD1 KMO DLG5 EEF1B2 FARS2 ATP2A3 CTPS2 GNAZ SLC44A4 SGO2 MATK IFNAR2 MORF4L2 PHLDB1 NDUFV1 SRPK1 HTRA3 TLR2 LTF MLLT1
BCLAF1 MTUS1 NFATC1 CSNK1A1 NCAPH TCF19 BRCA2 FDXR ADK ELF3 PODXL DPP4 TIAL1 ACSS1 DNPH1 N4BP2L2 SRSF11 CLYBL SEC14L1 THNSL2 SEL1L DARS1 STK10 POLE3 PPP2R1B
TYK2 CLN8 NMU SLC44A1 ARRDC4 RBM5 LZTFL1 WNT3A EHD3 GCDH SEMA6A SIX1 SLC35D1 RPS16 RPS14 IRF2 TNFRSF14 CSDE1 CIDEB GRHPR MPDZ SMC3 SATB1 USP3 ORM2
GTSE1 FOXP1 IL13RA1 MT1G TBXAS1 ASF1B AKR1D1 EEF2K TLR3 TMPRSS2 VPS28 SCRIB RFNG AGGF1 LRRC49 TBCD PAQR5 TESK2 ZBED3 MIS12 FBXW2 YOD1 ZNF638 PCBP3 CYP4F8
CDCA2 CKAP2 DCLK1 NOLC1 PRKAA2 NINJ1 PIK3CD IL7 TFF3 TNFAIP6 PDK3 WNT2 PLCD1 SPRED1 SH3GLB1 SYNPO CCAR1 ZMIZ1 PCP4 SMAD5 SRRM2 ARHGAP22 NEK4 CYP46A1 GRIK2
ETF1 WDR26 GRM2 PIPOX NPTX1 TRA2B SP7 EML2 TUBB4B NCF4 PLXDC2 PDIA5 CELF1 MBD2 RAB11A RB1CC1 SEMA3B GPM6B TBXA2R CLIC4 MT1E SNAI2 CD63 FBXO5 GRIA2
TCP1 POLA1 ALDH7A1 SRSF1 TNFRSF19 ANLN ELOVL5 AFP PLK1 MEIS2 SSX2IP FLRT2 RGS9 LHX2 VAV2 DOCK8 PPID EPHA4 PTPN21 BMPER TMED9 POLR3K KNL1 ROR1 KPNA4
JAM2 IRX3 CLCF1 SERPINF2 EVL TLE4 PSMB1 CRABP2 PSRC1 UBE2I MX1 FABP2 MAL AGAP3 ATF6B MRPL11 TRMU GPKOW IRGM DHX16 SECISBP2L CORIN TMC6 CFAP263 U2SURP
HAPLN4 ZDHHC5 SLC35A3 PXDC1 CD72 RSPH1 ENOPH1 PRRT1 PLK2 IL5 CAMK2B RARG NCAPG ABCD3 HMGA2 ADH4 DRD1 COL14A1 PSMD11 LRP4 ABTB2 MRPS18B GRK6 CYP2R1 CSF2RA
PELO COL5A3 ACAD9 CHRNB1 GPI AIFM2 KCNB1 PDLIM3 ENAH RBM14 NDUFS3 WNT11 AGL SEC62 BCL11A EHHADH C1QA AHRR SLC7A1 PSAP OGDH GPER1 LCK CD69 S100P
FGB SCD5 AARS1 SLC31A2 EFHD2 PKIB MAN2A1 EBF1 RPA3 MPZL1 LPXN NUP88 COMTD1 CD81 IL23A ZFAND5 SFTPD SFXN2 ADH1A DUSP10 AKT3 CHRNE CARD10 KDELR2 ELF1
ZMAT3 IL12RB1 MT-CO3 TAF9B SF3B1 CLEC10A ART5 RNF207 ZNF148 NUP160 PSTPIP1 R3HDM2 ATOH8 FMN1 TENT4A DPY19L1 NFASC DCTN6 COQ4 FCF1 UBE2Q1 CTR9 CBLN2 ZBTB22 PNP
ZFP36L1 TPX2 SLC25A20 PTMA TRIP13 ADAM10 RFC2 SCN1A DLX5 PPIC MAPKAPK3 CTBP2 ALDH1L2 KIF4A LGALS7 RASSF4 WNK1 LBR MT-ATP6 ACVR1C ADAMTS9 PYCR1 TFF2 RELN MXD1
KIF1B MAP2K3 FTL PTGR1 SKA2 LRRC1 MAPK10 DDX4 PLXND1 PEX11B NCAM2 ALDH1A3 CENPO SYNGR3 SNX3 ACVR1B CRB3 COL4A4 LCMT1 RAB34 NDUFB11 SLC22A2 TSR1 LEPROT TBC1D16
ESYT1 ABHD17A PRPF3 PTPN9 GPRASP1 SPAG1 FAM89A MLXIP FBXL7 DPF1 WSCD1 TRHDE OVOL1 ADCY6 FANCC SERINC2 CALCRL DEK PIAS1 ASGR1 TAX1BP3 KCNJ6 KALRN CD93 SLC25A13
PRKCQ PCP4L1 PEA15 LRP1 HK1 FGF9 SOCS1 RBL1 KCNH2 SLK F12 OGN PLEC BBX DAP3 ATG7 EAF2 NUP153 ABHD5 CASK POLE DDAH2 GALM CSNK2B LYPLA1
GRIN2A PLP1 ZWILCH GPLD1 ATXN1 CAMP IKBKE GNL3 AACS TARS1 CLTB PAK3 S1PR3 MYOF KLHL24 RRAD COX4I1 ALDOB CMTM5 WNT6 MAD2L2 TUT4 ISL1 NMRAL1 SWAP70
GNG3 PPDPF KANK2 AMDHD2 WNT9A OGFOD1 COQ2 SDF4 HAUS7 NOL6 FIP1L1 PRMT6 PKNOX2 FAM171A1 GPRASP3 ACER3 DAB2 UBD FABP7 VSNL1 COX6A1 NEK6 COCH TMEM158 SDHB
PGM3 ASCL1 FGF8 MOGAT1 ATP6V1B2 COX6B1 NDUFAB1 RPL10A SORBS2 HNRNPAB CARHSP1 CUX1 HHIP CSTF3 CENPU FNDC3B S100A1 TIPIN TEF YARS1 FHL2 FHL1 REL KCTD12 ITSN1
TYRO3 PRKAR1A RARRES2 ARID5B PLXNA2 SARDH TRPV2 MERTK GSPT1 RNPEP SLC12A3 RRBP1 SLC41A2 LAMA2 HJURP RPL22 PROX1 HADHA GJC2 SAP30 CHPF RFLNB GLOD4 S100A16 CEP350
CERS4 HDAC10 CNPY2 MATN3 NIPSNAP2 MAPK15 MAEA BCAS1 GPAT4 STYXL1 RNF38 LARP4B RAB25 SSTR4 PIGC ACOT8 TSSC4 HAPLN2 BRMS1 TBC1D2 PHAX NADK2 AHI1 MRTO4 NLRP12
NEU2 MICAL1 EPM2AIP1 RASAL1 PACSIN3 TXNRD3 NEK2 RASSF1 F7 ILF3 AEN UBA52 PLEKHF1 SSR3 GNA12 EXOSC2 CMPK2 MEST FTCD ARRDC2 DUSP14 P4HA2 SON NRTN CRY1
FAM107B KCND2 PSPH SUCLG2 ZNF605 AKR1C3 RGS16 CYP4B1 SLC6A2 ABCB4 SOD3 ALAD FGFR2 PSMB7 NFYB APOC3 RPL5 PFKFB1 PFKFB4 TNFSF4 CSE1L MTHFD1L RIDA CD40LG NPPC
RACGAP1 NTRK3 IRF7 CLIP1 L1CAM RPS8 CAPN1 SHBG RHOG TCEAL1 QARS HCN2 TSPAN1 CLDN15 PI4KB RASA2 ATP10A B4GALNT1 TEKT5 SEC14L4 EPDR1 COL22A1 TJAP1 AGPAT5 KLHL29
CREB3 JAM3 ADAMTS17 ELMOD3 SETD6 NPSR1 RCHY1 EPC2 ELF2 PIGQ IFI27L2 MRPL1 NOP16 VCPIP1 SOWAHB NFKBIZ PROS1 STAT5A FOLR1 PDP1 TMEM37 VAV3 C8B SIAH2 ACY1
NANOG ANP32E DMAC2L SCGB1A1 PDCD5 FZD4 APRT PLCE1 BCR H4C16 SDCBP HES6 UGP2 GLS2 IRF1 CD48 BLNK IQGAP1 ELOVL2 ATRX KLF2 CGB3 PIR ZFAND2A AOX1
NR0B2 CD86 RARB SLC38A2 VAV1 TMED7 TAGLN3 SPIRE1 NSL1 CCL26 TMCC3 SFN CHAT DBNDD2 MICA FGF7 RXRB MRPL20 SPEN TMEM123 FMN2 HOMER3 ADA GUCA1A VPS41
SELL LDB2 PCSK4 BBOX1 BCOR SNAPC1 ADAM9 RECK DFFB MMD SVIL GET1 SET TENM4 PLPP1 ARSG THRAP3 NXPH3 TRIM36 INPPL1 PKDCC COX6B2 ERI2 IDO1 IL17RB
